GO term: nuclear origin of replication recognition complex
Species: Homo sapiens
Database: Gene Ontology annotations
Description: A multisubunit complex that is located at the replication origins of a chromosome in the nucleus.
Identifier: GO:0005664
Synonyms: eukaryotic ORC; nuclear ORC
Parent terms: is a origin recognition complex; is a nuclear protein-containing complex; part of nuclear chromosome
Aspect: cellular component
Evidence codes: IBA biological aspect of ancestor; IDA direct assay; IEA electronic annotation; IPI physical interaction; NAS non-traceable author statement

Genes annotated directly (8):
- LRWD1 (leucine rich repeats and WD repeat domain containing 1): part of, IDA PMID:20932478; IDA PMID:21029866; IBA
- MCM2 (minichromosome maintenance complex component 2): part of, IEA
- ORC1 (origin recognition complex subunit 1): part of, IPI PMID:16549788; IDA PMID:20932478; IDA PMID:21029866; IBA
- ORC2 (origin recognition complex subunit 2): part of, IPI PMID:16549788; IDA PMID:20932478; IDA PMID:21029866; IBA; 1 more
- ORC3 (origin recognition complex subunit 3): part of, IPI PMID:16549788; IDA PMID:20932478; IDA PMID:21029866; IEA; 1 more
- ORC4 (origin recognition complex subunit 4): part of, IPI PMID:16549788; IDA PMID:20932478; IBA
- ORC5 (origin recognition complex subunit 5): part of, IPI PMID:16549788; IDA PMID:20932478; NAS PMID:9765232; IBA
- ORC6 (origin recognition complex subunit 6): part of, IPI PMID:16549788; IEA; IBA
